# abnormal protein localization to actomyosin contractile ring

Organism: Schizosaccharomyces pombe
Source: PomBase single-locus phenotype annotations

A cell phenotype observed in the vegetative growth phase of the life cycle in which the localization of a protein to the actomyosin contractile ring is abnormal.

Genes whose perturbation gives this phenotype (9):
- myp2 (Myo3-like myosin II heavy chain myp2): myp2delta (deletion, microscopy) PMID:16772338
- chs2 (chitin synthase-like protein 2): chs2delta (deletion, microscopy) PMID:16772338; chs2+ (wild_type, Overexpression, microscopy) PMID:16772338
- cdc12 (cytokinetic formin Cdc12): cdc12-112 (amino_acid_mutation, Not assayed or wild type, microscopy) PMID:14602073
- pxl1 (paxillin-like protein Pxl1): pxl1delta (deletion, microscopy) PMID:18256290
- rng2 (IQ motif containing GTPase activating protein): rng2-D5 (amino_acid_mutation, Not assayed or wild type, microscopy) PMID:19713940
- erg25 (C-4 methylsterol oxidase): erg25+ (wild_type, Overexpression, microscopy) PMID:31217286
- mid1 (anillin-related medial ring protein Mid1): mid1-366 (amino_acid_mutation, Not assayed or wild type, microscopy) PMID:9105045; mid1delta (deletion, microscopy) PMID:14602073
- pdk1 (serine/threonine protein kinase Ppk21/Pdk1): pdk1delta (deletion, microscopy) PMID:15857958
- myo2 (myosin II heavy chain myo2): myo2-E1 (amino_acid_mutation, Not assayed or wild type, microscopy) PMID:16772338

Further genes annotated to more specific terms (28):
adf1 ain1 aip1 arc1 arp3 blt1 cdc11 cdc15 cdc3 cdc4 cdc8 clp1 cnb1 exo70 fic1 gef2 imp2 myo52 naa25 nak1 nod1 ppb1 rlc1 rng8 rng9
sds23 spa2 wsp1

Identifier: FYPO:0002560
Synonyms: abnormal protein localisation to actomyosin contractile ring; abnormal protein localization to actomyosin contractile ring during vegetative growth; abnormal protein localization to actomyosin contractile ring involved in mitotic cytokinesis; abnormal protein localization to contractile ring; abnormal protein localization to cytokinetic contractile ring; abnormal protein localization to mitotic contractile ring
Parent terms: is a abnormal protein localization during vegetative growth; is a abnormal mitotic cell cycle process
Child terms with annotated genes: abolished protein localization to actomyosin contractile ring (24); delayed onset of protein localization to actomyosin contractile ring (7); decreased protein localization to actomyosin contractile ring (25); increased duration of protein localization to actomyosin contractile ring (2); increased protein localization to actomyosin contractile ring (6); decreased duration of protein localization to actomyosin contractile ring (1); decreased rate of protein localization to actomyosin contractile ring (2); increased rate of protein localization to actomyosin contractile ring (1)
